Organism: Homo sapiens
Source: Enrichr library BioPlex 2017
Set type: proteins that physically interact with the named protein or belong to its complex
Resource: http://bioplex.hms.harvard.edu/

Genes (56):
- CBX4 (chromobox 4)
- CERK (ceramide kinase)
- CILP2 (cartilage intermediate layer protein 2)
- COL26A1 (collagen type XXVI alpha 1 chain)
- CTU1 (cytosolic thiouridylase subunit 1)
- E4F1 (E4F transcription factor 1)
- EGFL7 (EGF like domain multiple 7)
- EMILIN3 (elastin microfibril interfacer 3)
- FBN2 (fibrillin 2)
- FBXO21 (F-box protein 21)
- FIZ1 (FLT3 interacting zinc finger 1)
- HLA-DPA1 (major histocompatibility complex, class II, DP alpha 1)
- HLA-DPB1 (major histocompatibility complex, class II, DP beta 1)
- HSPA1A (heat shock protein family A (Hsp70) member 1A)
- HSPA5 (heat shock protein family A (Hsp70) member 5)
- IDE (insulin degrading enzyme)
- ITFG2 (integrin alpha FG-GAP repeat containing 2)
- KPTN (kaptin, actin binding protein)
- LAMB2 (laminin subunit beta 2)
- LTBP1 (latent transforming growth factor beta binding protein 1)
- LTBP4 (latent transforming growth factor beta binding protein 4)
- NUFIP2 (nuclear FMR1 interacting protein 2)
- PIGA (phosphatidylinositol glycan anchor biosynthesis class A)
- POLRMT (RNA polymerase mitochondrial)
- POMT1 (protein O-mannosyltransferase 1)
- POMT2 (protein O-mannosyltransferase 2)
- RECQL4 (RecQ like helicase 4)
- RPUSD4 (RNA pseudouridine synthase D4)
- SQSTM1 (sequestosome 1)
- TIMP3 (TIMP metallopeptidase inhibitor 3)
- TMEM160 (transmembrane protein 160)
- TSR3 (TSR3 ribosome maturation factor)
- TTLL5 (tubulin tyrosine ligase like 5)
- ZBTB33 (zinc finger and BTB domain containing 33)
- ZBTB9 (zinc finger and BTB domain containing 9)
- ZKSCAN1 (zinc finger with KRAB and SCAN domains 1)
- ZNF146 (zinc finger protein 146)
- ZNF302 (zinc finger protein 302)
- ZNF316 (zinc finger protein 316)
- ZNF324 (zinc finger protein 324)
- ZNF358 (zinc finger protein 358)
- ZNF430 (zinc finger protein 430)
- ZNF444 (zinc finger protein 444)
- ZNF460 (zinc finger protein 460)
- ZNF620 (zinc finger protein 620)
- ZNF627 (zinc finger protein 627)
- ZNF664 (zinc finger protein 664)
- ZNF669 (zinc finger protein 669)
- ZNF696 (zinc finger protein 696)
- ZNF74 (zinc finger protein 74)
- ZNF747 (zinc finger protein 747)
- ZNF764 (zinc finger protein 764)
- ZNF77 (zinc finger protein 77)
- ZNF8 (zinc finger protein 8)
- ZNHIT6 (zinc finger HIT-type containing 6)
- ZSCAN21 (zinc finger and SCAN domain containing 21)

Gene list: VWCE
